Organism: Homo sapiens
Source: Probes & Drugs

Targets (5):
- DRD2 (dopamine receptor D2): biochemical pActivity 6.0
- HTR2A (5-hydroxytryptamine receptor 2A): biochemical pActivity 6.79
- KCNH2 (potassium voltage-gated channel subfamily H member 2): cellular pActivity 5.74
- HTR1A (5-hydroxytryptamine receptor 1A): biochemical pActivity 7.55
- DRD3 (dopamine receptor D3): cellular pActivity 7.47

Compound: PD090118
